# ASNA1

Organism: Homo sapiens
Source: Harmonizome dataset Pathway Commons Protein-Protein Interactions
Set type: interacting protein
Association: protein-protein associations from low-throughput or high-throughput protein-protein interaction data
Measurement: association by data aggregation

arsA arsenite transporter, ATP-binding, homolog 1 (bacterial). This gene represents the human homolog of the bacterial arsA gene, encoding the arsenite-stimulated ATPase component of the arsenite transporter responsible for resistance to arsenicals. This protein is also a central component of a transmembrane domain (TMD) recognition complex (TRC) that is involved in the post-translational delivery of tail-anchored (TA) proteins from the cytosol to the endoplasmic reticulum (ER). It recognizes and selectively binds the TMD of TA proteins in the cytosol, and delivers them to the ER for insertion. [provided by RefSeq, Oct 2011] (NCBI Entrez Gene Database, 439)

Genes (210):
SLC2A3, RAC1, MIF, SAR1B, ANXA6, RARS1, PHACTR4, HSPA8, RDX, ACTR1A, GBE1, S100A9, RSU1, SLC1A5, RHOC, RRAS, ANXA4, ACTN4, TOMM34, BZW1, NPM1, ARHGEF10L, BPNT1, COPB1, EPCAM,
SDCBP, SRP68, PLEC, MUC13, UFD1, ANXA7, SSRP1, COPG2, SLC2A14, MARCKS, LIMS1, ARPC3, ITGB1, PFKL, PRKDC, RAB12, ACTN1, FLNC, SRP72, DTYMK, RUVBL2, IWS1, AP2A2, RAB5C, NPLOC4,
PIP, AKT1, CD9, PLA2G4A, ARF1, VTA1, SLC25A11, CD63, CSE1L, SEC61B, ILF3, PTTG1IP, TRIM28, FLNB, AP2B1, SEPTIN11, FAF2, SERPINH1, ACTG1, TK1, BAG6, SLC7A1, EHD1, RAB7A, NUDC,
CAPZA1, ATP1B3, PFDN1, MSN, PDE12, RAB5B, CDC42BPB, GPA33, EIF6, EIF3M, CDCP1, SPTAN1, STATH, CAPZB, ITGA3, MYO1D, ANXA1, MYH14, VAMP2, FAF1, MCAM, CLINT1, CACNA1A, ARF4, CAMK2G,
FCHO2, DOCK5, VPS4B, KRAS, AKR7A2, ACTB, DNM2, CST4, STX5, EZR, MOGS, PLCB3, TTR, ITGA2, PITPNB, ATP1A1, CTNNA1, CSTA, ITGB5, APOL2, RACK1, ITGA6, RAB8A, VSNL1, WASF2,
RAB5A, ITGAV, GET4, HSPA4L, VAPB, KIF5B, AP3S1, LAMP1, SEC61A1, TUBB, UBC, ENO1, PFKP, RAB11A, CLTA, IGF2BP2, COPZ1, PDCD10, MYL12A, RAB6A, PTGES2, SEPTIN7, AGR2, CFL1, EPB41,
NAP1L4, TFRC, RAB14, EPB41L1, UBE2J1, SEPTIN9, SRP14, ITGB4, G3BP1, CD44, KIF5A, SYNGR2, SORBS1, KPNB1, HUWE1, ANXA11, RHOB, ANXA2, TOMM70, PFKM, ADD1, LPCAT2, CLTC, SLC2A1, COBLL1,
MX1, CAND1, MAPRE1, SPTBN1, MYO1A, LDHA, FLNA, SLK, SERP1, EPB41L2, DOCK1, RAB1A, MYL6B, MYL6, HLA-A, BAG2, UBQLN2, RAB15, SGTA, MYL12B, AP1B1, SNX2, WASHC4, DSTN, CDC42,
UBL4A, IQGAP2, APLN, IQGAP1, STX7, MYH9, WDR20, DNAJB12, SEPTIN2, RAC2

Link: http://www.ncbi.nlm.nih.gov/gene/439
